Organism: Homo sapiens
Source: MSigDB 2026.2.Hs, GO biological process

Members (16):
- IL12B (interleukin 12B)
- SLC11A1 (solute carrier family 11 member 1)
- IL18R1 (interleukin 18 receptor 1)
- IL1B (interleukin 1 beta)
- TBX21 (T-box transcription factor 21)
- IL18 (interleukin 18)
- CCR2 (C-C motif chemokine receptor 2)
- ARID5A (AT-rich interaction domain 5A)
- IL23A (interleukin 23 subunit alpha)
- SLAMF1 (signaling lymphocytic activation molecule family member 1)
- IL1R1 (interleukin 1 receptor type 1)
- IL12RB1 (interleukin 12 receptor subunit beta 1)
- IL23R (interleukin 23 receptor)
- XCL1 (X-C motif chemokine ligand 1)
- PLA2G4A (phospholipase A2 group IVA)
- NLRP10 (NLR family pyrin domain containing 10)

Gene list: GOBP_POSITIVE_REGULATION_OF_T_HELPER_1_TYPE_IMMUNE_RESPONSE
positive regulation of T-helper 1 type immune response
Exact source: GO:0002827
